Transcription factor: ZBTB7A (zinc finger and BTB domain containing 7A)
Species: Homo sapiens
Database: ChEA3, ARCHS4 co-expression library
Content: the 300 genes whose expression follows the factor's most closely across public RNA-seq samples

Co-expressed genes (300):
FIP1L1, TOMM40, RPL29P11, NFIC, RPL29P12, ST3GAL4, HSPB1P1, ZNF428, ATP6V0C, SMCR8, MT-ND3, CIC, PA2G4P4, PIP5K1C, PPP1R9B, TLE5, ABHD17A, ITPK1, ZNF865, MINK1, GSK3A, CEP170B, REXO1, PPDPF, DGKZ,
SCAF1, FBRS, MT-ND6, FBRSL1, TNK2, PRR12, ZMIZ2, MAPK8IP3, PPP1R12C, MARK2, RPL28, NCOR2, GGNBP2, SLC25A23, MEF2D, FKBP2, ARF3, SBF1, PLEKHM2, LMTK1, CHMP4B, KLF16, CAMTA2, EPN1, LRP10,
BCL9L, ANXA11, CPLX1, VAMP2, KCNAB2, ADGRL1, CBX7, LMTK3, KIFC2, SSBP4, BTBD2, ZBTB7B, CMIP, ATN1, RXRA, SH3GLB2, CALM3, INF2, PTPN23, UQCRFS1, ZBTB4, HCN2, IQSEC1, TOM1L2, CENPB,
ATXN7L3, SIRPA, TNRC18, OGFR, LYNX1, PACSIN1, WDTC1, CEBPB, KXD1, TMEM259, RNF187, DNAJB2, CLSTN1, PITPNM1, CA11, GRINA, MAP3K10, IQSEC2, SYN1, KMT2B, PRKACA, CASKIN1, SBNO2, ABR, DNAJC5,
DVL1, LRP3, CAMK2B, NRGN, KCNJ4, MT-ND1, CAPN15, TPPP, PPP2R2C, CAMK2N1, IGFLR1, ASPNAT, FBXL16, EFHD2, TRIM8, PTPN1, SKI, PPP6R1, GRIN1, CAPNS1, TLN1, SLC2A4RG, MLLT6, PHYHIP, ACAP3,
GIT1, DUSP7, RAB11B, NACC1, CRTC2, PANX2, MAFK, CSNK1G2, DUSP8, DNM2, MAP7D1, ERF, NCS1, ULK1, SNPH, NGEF, PRKAR1B, PSD, PHRF1, HNRNPUL1, SNCB, UBALD1, CBARP, NCDN, DDN,
ANKRD11, ZDHHC8, R3HDM2P2, CBX4, HNRNPUL2, KCNC3, DNM1, ARL8A, WBP2, GRK2, RBFOX1, PNPLA6, DLG4, CTDNEP1, FAM78A, CBX1, MLLT1, EHBP1L1, FAIM2, ABCA2, CEND1, KIAA0930, MED25, DMTN, GAK,
CBX6, SCMH1, UPF1, ZER1, TAOK2, MT-ND2, MAP2K7, PKD1, PNMA8B, CRTC1, VASP, GAS7, ZYX, TGFB1, KLF13, ZNF598, LGI3, KNDC1, HPCA, GNAI2, RPL23AP19, PPP3R1, CLCN7, MXD4, PABPN1,
MTSS2, NFIX, LENG8, PACS1, CAMK2A, KIAA0513, GNB2, MAP2K2, STK11, PAQR6, KLC2, CAMKK2, UNC5A, PCNX3, MAP1A, MIDN, MAP3K11, NSMF, ACTN4, KCNJ9, MAFG, AP3D1, BRSK1, UBALD2, TFE3,
GNAO1, ARHGDIA, KIF1C, INTS1, DAB2IP, ATP13A2, FBXL19, ZNF787, SSH3, RNF208, GNA11, PNPLA2, STX1B, AGAP2, IRF2BPL, RPS6KA4, ZC3H7B, SLC17A7, TOLLIP, SRP9, MKNK2, NELFB, MPRIP, SH3GL1, ELF4,
RAB35, AGPAT3, RAB43, PLXNB2, SH3BP1, PITPNM3, NPRL3, EVI5L, PGAP6, AKT1S1, ZNF358, RARA, SNRNP70, NACC2, MIB2, RAPGEF1, TEF, CTDSP1, BCL2L2, THRA, SEPTIN5, PPP1R18, SREBF1, U2AF2, RPS15AP24,
ADGRB1, CPLX2, DYNLL2, IQSEC3, PI4KA, EEIG1, IRF2BP1, JPH3, EPB41L1, PALM, HR, MYO9B, TAF10, GABRD, CHD3, MTURN, SUN2, KRT8P48, FBXO41, RAP1GAP, KMT2D, WIZ, PTK2B, SYNGAP1, RFNG
